Organism: Caenorhabditis elegans
Source: WormEnrichr library GO Biological Process AutoRIF Predicted zscore
Set type: genes predicted for the term from their co-expression with genes already linked to it

Genes (200):
unc-40 M01E5.3 kin-18 F23D12.2 mes-4 apc-17 nyn-2 pole-1 rbr-2 smc-3 F46B6.5 ced-5 tag-266 C02F12.8 kin-4 nhr-20 puf-6 pig-1 smc-4 daf-18 sam-10 usip-1 pqn-20 asd-1 crml-1
csk-1 mre-11 noca-1 F31B9.3 cash-1 athp-2 rig-4 pph-4.2 mcd-1 mrg-1 lex-1 emb-5 C50E3.5 mex-5 egrh-3 sin-3 W04A8.6 mip-2 Y119C1A.1 swsn-7 dpy-21 F59E12.9 ssl-1 wdr-5.3 baz-2
tbp-1 ani-1 F26G5.1 picc-1 num-1 npp-10 W09G3.6 T11G6.5 bltp-2 npp-8 daf-1 mex-6 M03C11.3 gon-4 hrpa-1 mask-1 trcs-2 aka-1 ced-9 lin-54 ama-1 pos-1 rcor-1 taf-2 lin-36
fcho-1 brf-1 let-711 dog-1 gls-1 pqe-1 tsct-2 par-3 snrp-200 Y48G1C.8 jmjd-2 ppm-1.D apr-1 K10C3.4 pqn-87 pis-1 rnp-1 Y50D7A.8 C50F2.2 wnk-1 Y50D4C.6 tam-1 F55A12.5 tres-1 npp-3
athp-1 lat-1 set-14 F56C9.10 plk-1 supr-1 F41H10.3 ZK524.4 sur-2 ZK688.5 dpy-28 mes-1 ubr-5 sumv-1 gldi-3 sinh-1 hrpu-1 gon-14 xpo-1 icp-1 T20F5.6 egl-27 mbk-2 vab-1 cpna-3
mei-1 scc-1 gsox-1 ced-4 C50B6.3 lag-1 gld-3 maco-1 cbp-1 top-2 cfp-1 wdr-20 apx-1 let-526 B0511.12 ccr-4 scc-3 npp-14 dcap-2 npp-7 meg-2 meg-1 zyg-11 R05H10.3 arid-1
mcm-2 mig-5 sqv-5 let-765 tbc-20 hmp-2 glp-1 tbx-36 csb-1 sas-1 rict-1 zif-1 pbrm-1 tol-1 hsr-9 ifet-1 ZC53.1 mtm-3 tlk-1 unc-71 mex-1 spk-1 age-1 C32D5.10 ing-3
jhdm-1 wee-1.3 samp-1 zyg-9 cnk-1 isw-1 let-92 pqn-59 attf-3 pie-1 F48A11.4 sup-17 dnj-5 aap-1 cam-1 K09E3.7 ztf-8 him-1 set-16 rbm-26 C49F5.6 sel-5 rsa-2 cyk-4 pup-2

Gene list: protein ubiquitination (GO:0016567)
